DCC-2036_Ramos (RA 1)
Homo sapiens, Harmonizome dataset LINCS Kinativ Kinase Inhibitor Bioactivity Profiles

Set type: chemical bioactivity profile
Association: kinase-chemical bioactivity profile associations by percent inhibition of kinase by small molecule in cell line
Measurement: chemical bioactivity

Positive association (2):
CDK14, MAP3K1

Negative association (2):
PKN1, AURKB
